# F11-AS1 (F11 antisense RNA 1)

Organism: Homo sapiens
Source: LncTarD

Positively regulated targets (1):
- PTEN (phosphatase and tensin homolog): Hepatocellular carcinoma, ceRNA(miR-3146), cell proliferation(-);cell migration(-); PMID 31168823
